Disease: beta-ketothiolase deficiency
Species: Drosophila melanogaster
Database: Alliance of Genome Resources disease annotations
Description: An amino acid metabolic disorder characterized by inability to process isoleucine and ketones, has symptom recurrent ketoacidotic attacks in infancy marked by vomiting, lethargy, dehydration, and seizures, and has material basis in mutation in the ACAT1 gene of chromosome 11q22.3 responsible for producing the ACAT1 enzyme in mitochondria, which processes isoleucine and ketones.
Identifier: DOID:14723
Synonyms: 2-alpha-methyl-3-hydroxybutyricacidemia; 2-methyl-3-hydroxybutyric acidemia; 2-methyl-3-hydroxybutyricacidemia; 3-alpha-ketothiolase deficiency; 3-Alpha-Ktd Deficiency; 3-Alpha-Oxothiolase Deficiency
Parent terms: is a autosomal recessive disease; is a amino acid metabolic disorder
Evidence codes: IEA electronic annotation

Associated genes (1):
- Acat1 (Acetyl-CoA acetyltransferase 1): implicated via orthology, IEA based on ACAT1 (Hsa)
